# positive regulation of vulval development (GO:0040026)

Organism: Caenorhabditis elegans
Source: WormEnrichr library Coexpression Predicted GO Biological Process 2018
Set type: genes predicted for the term from their co-expression with genes already linked to it

Genes (200):
pros-1 slt-1 hda-4 magi-1 unc-16 atgp-1 egl-19 ttx-1 daf-3 plx-2 asd-2 kal-1 afd-1 ten-1 C24A8.6 cdh-3 unc-112 let-19 hbl-1 acy-3 sym-2 grdn-1 vab-3 tol-1 tln-1
cbp-1 sdpn-1 csnk-1 madd-2 nsy-1 rgs-1 snf-1 kin-29 pha-4 sor-1 unc-34 peb-1 uig-1 set-16 blmp-1 ceh-20 vab-1 sec-16A.2 lrk-1 sax-3 egl-27 twk-11 elt-3 frm-2 myrf-2
sad-1 sup-37 cgef-1 gpb-1 dkf-1 ajm-1 pac-1 spc-1 elks-1 mig-15 syg-1 ddr-1 ZC190.4 sma-9 cam-1 etr-1 dep-1 unc-70 sdn-1 daf-1 sup-12 egl-44 lin-59 elt-6 cst-1
apa-2 let-526 stn-1 kin-20 zfp-1 hmr-1 marc-4 unc-44 gldi-4 rpm-1 vav-1 gldi-7 unc-73 lgl-1 pry-1 ccep-290 daf-19 unc-41 rbc-1 klc-2 lin-10 dlg-1 gid-2 mbk-2 crb-1
jph-1 ceh-6 che-3 exc-7 hlb-1 mig-10 ptb-1 unc-26 ceh-48 B0198.3 clec-78 egl-30 F47G4.4 pqn-80 lad-2 fmi-1 slo-1 atf-2 dpy-23 mapk-15 aqp-2 cfi-1 che-12 unc-115 rrc-1
exc-5 unc-2 apl-1 ccb-1 aat-3 dgk-1 frm-3 soc-2 unc-82 aex-3 dsh-1 unc-33 unc-51 efn-2 jac-1 lit-1 ldb-1 dgn-1 plx-1 unc-36 toca-1 nab-1 cwn-2 syd-2 unc-53
dys-1 bicd-1 rhgf-2 unc-68 cst-2 plc-1 nsy-4 ceh-44 src-1 rgl-1 zoo-1 dyc-1 F14B4.1 eat-16 lrch-1 gck-4 zfh-2 snx-27 egl-46 ark-1 unc-6 ptrn-1 mig-6 dre-1 ptp-3
sax-7 ftt-2 bug-1 acy-1 mel-11 zag-1 smp-1 C17H11.6 F43B10.1 jmjd-3.1 lin-14 coh-1 gap-2 ham-2 mab-20 unc-83 ebax-1 lin-17 shn-1 sem-4 syd-1 alg-1 sam-10 syg-2 Y67D8C.9
